Organism: Drosophila melanogaster
Source: FlyBase phenotype annotations (phenotypic class, or the anatomical structure affected)

Genes whose perturbation gives this phenotype (41):
- fs(2)mel2 (female sterile (2) maternal effect lethal 2): fs(2)mel2<1>
- scw (screw): scw<5> PMID:7958918
- oc (ocelliless): oc<otd-YH13>
- nkd (naked cuticle): nkd<2> PMID:8287799
- ftz (fushi tarazu): ftz<14> PMID:4079981
- hh (hedgehog): hh<11> PMID:8287799; hh<11> PMID:7906389; hh<3> PMID:8287799; 2 more
- Gug (Grunge): Gug<3L-22-3> (germline clone, maternal effect)
- Dsp1 (Dorsal switch protein 1): Dsp1<1> PMID:9883584
- nanos (nanos): nanos<bcd.3UTR> (maternal effect) PMID:1423595
- por (porcupine): por<PB16> PMID:7906389
- dsh (dishevelled): dsh<477> (germline clone) PMID:7906389; dsh<477> PMID:7906389; dsh<3> PMID:8288125
- fs(2)mel4 (female sterile (2) maternal effect lethal 4): fs(2)mel4<1> (maternal effect); fs(2)mel4<2> (maternal effect)
- nej (nejire): nej<1> PMID:11854460
- ftz-f1 (ftz transcription factor 1): ftz-f1<209> PMID:14654217
- sgg (shaggy): sgg<M11> PMID:8107779
- tkv (thickveins): tkv<4> (maternal effect) PMID:8044837
- abd-A (abdominal A): abd-A<S2> PMID:3929021; abd-A<S1> PMID:3929021; abd-A<HC7JA1-GAL4> PMID:21276241
- Stat92E (Signal-transducer and activator of transcription protein at 92E): Stat92E<06346> (germline clone, maternal effect) PMID:12586062; Stat92E<06346> PMID:9784499
- Egfr (Epidermal growth factor receptor): Egfr<f1> PMID:8406000
- gsb (gooseberry): gsb<hs.PBH> (heat sensitive) PMID:8223460
- ptc (patched): ptc<8> PMID:1653907; ptc<8> PMID:8287799; ptc<9> PMID:8287799; 2 more
- slp2 (sloppy paired 2): slp2<hs.PC> (embryonic stage) PMID:8022780
- hop (hopscotch): hop<25> (germline clone, maternal effect) PMID:12586062; hop<2> (germline clone, maternal effect) PMID:12586062; hop<2> PMID:9784499
- cnc (cap-n-collar): cnc<B.hs> (heat sensitive) PMID:9778513
- D (Dichaete): D<96> PMID:8951062; D<87> PMID:8951062
- Cdk4 (Cyclin-dependent kinase 4): Cdk4<4> (germline clone, maternal effect) PMID:12586062; Cdk4<3> (germline clone, maternal effect) PMID:12586062
- en (engrailed): en<57> PMID:8287799; en<6> PMID:3151689; en<4> PMID:3151689; 1 more
- wg (wingless): wg<hs.PN> PMID:7906389; wg<l-17> PMID:8288125; wg<l-17> PMID:8287799; 1 more
- vah: vah<1>
- pck (pickel): pck<EA97> PMID:8510653
- smo (smoothened): smo<unspecified>
- Ino80 (INO80 complex subunit): Ino80<Δ4> PMID:20545766
- bcd (bicoid): bcd<+t8> PMID:9118810; bcd<A52-56.Tag:HA> PMID:11923203
- vcg: vcg<1>
- cype (cyclope): cype<03771> (maternal effect)
- rho (rhomboid): rho<unspecified> PMID:15084467
- hry (hairy): hry<VP16.1-268.hs> PMID:9003784
- Abd-B (Abdominal B): Abd-B<S3> PMID:3929021; Abd-B<r.hs> PMID:8105875; Abd-B<S1> PMID:3929021; 2 more
- arm (armadillo): arm<25B> PMID:7906389
- gt (giant): gt<YA82> PMID:9729485
- odd (odd skipped): odd<2> (larval stage) PMID:3240861; odd<1>; odd<unspecified>

Phenotype: abdominal 5 ventral denticle belt
Any ventral denticle belt (FBbt:00005201) that is part of some abdominal segment 5 (FBbt:00000026).
Identifier: FBbt:00002925
Parent terms: is a abdominal ventral denticle belt; part of larval abdominal segment 5
